Organism: Rattus norvegicus
Source: Rat Genome Database disease ontology annotations
Evidence codes: ISO sequence orthology; ISS sequence or structural similarity

Genes annotated directly (3):
- Pmp22 (peripheral myelin protein 22): ISO from OMIM; ISO from ClinVar PMID:10078969; ISS from MouseDO
- mt-Atp6 (ATP synthase 6, mitochondrial): ISO from ClinVar PMID:16217706
- Nrg1 (neuregulin 1): ISO PMID:30931926

Disease: Charcot-Marie-Tooth disease type 1A
A Charcot-Marie-Tooth disease type 1 that has material basis in duplication of, or mutation in, the gene encoding peripheral myelin protein-22 (PMP22).
Identifier: DOID:0110148
Synonyms: Charcot-Marie-Tooth disease, autosomal dominant, with focally folded myelin sheaths, type 1A; Charcot-Marie-Tooth disease, demyelinating, type 1A; Charcot-Marie-Tooth disease, type 1A, with focally folded myelin sheaths; Charcot Marie Tooth disease, type IA; Charcot Marie Tooth neuropathy, type 1A; CMT1A
Parent terms: is a Charcot-Marie-Tooth disease type 1; is a autosomal dominant disease
